Organism: Homo sapiens
Source: miEAA, GO Annotations indirect mature

microRNAs (13):
- hsa-miR-7854-3p
- hsa-miR-33a-5p
- hsa-miR-4477a
- hsa-miR-514a-3p
- hsa-miR-374c-5p
- hsa-miR-4464
- hsa-miR-6134
- hsa-miR-4748
- hsa-miR-26b-5p
- hsa-miR-126-5p
- hsa-miR-549a-3p
- hsa-miR-514b-3p
- hsa-miR-655-3p

microRNA set: translation release factor activity, codon nonspecific (GO:0016150)
